microRNA set: mitochondrial intermembrane space protein transporter complex (GO:0042719)
Species: Mus musculus
Database: miEAA, GO Annotations indirect mature

microRNAs (1):
- mmu-miR-124-3p
